Gene list: omeprazole
Species: Homo sapiens
Database: Harmonizome dataset GeneRIF Biological Term Annotations
Description: A racemate comprising equimolar amounts of (R)- and (S)-omeprazole. (Chemical Entities of Biological Interest Ontology, CHEBI_7772)
Set type: biological term
Association: gene-biological term associations from literature-supported statements describing functions of genes
Measurement: association by literature curation

Genes (11):
ABCB1, ABCC1, ABCC2, ABCC3, CCL26, CYP1A1, CYP2C19, CYP3A4, CYP3A5, PPP2CA, SP1
